Disease: 46, XY Disorders of Sex Development
Species: Homo sapiens
Database: Rat Genome Database disease ontology annotations
Description: Congenital conditions in individuals with a male karyotype, in which the development of the gonadal or anatomical sex is atypical.
Identifier: DOID:9003766
Synonyms: 46 XY DIFFERENCES OF SEX DEVELOPMENT; 46,XY DSD; Disorder of Sex Development, 46,XY; Male Pseudohermaphroditism; Male Pseudohermaphroditisms
Parent terms: is a disorder of sexual development
Child terms with annotated genes: Frasier syndrome (1); persistent Mullerian duct syndrome (2); chondrodysplasia-pseudohermaphroditism syndrome (1); 17-beta hydroxysteroid dehydrogenase 3 deficiency (3); Leydig cell hypoplasia (1); 46,XY complete gonadal dysgenesis (22); WAGR syndrome (3); Kallmann syndrome (12); Denys-Drash syndrome (2); androgen insensitivity syndrome (4); Pseudovaginal Perineoscrotal Hypospadias (4); Lipoid Congenital Adrenal Hyperplasia (2); Testicular Anomalies with or without Congenital Heart Disease (1)
Evidence codes: EXP inferred from experiment; IAGP association of genotype and phenotype

Genes annotated directly (11):
- CYP11A1 (cytochrome P450 family 11 subfamily A member 1): EXP from CTD PMID:11502818
- LRP2 (LDL receptor related protein 2): IAGP from ClinVar PMID:20359920; IAGP from ClinVar PMID:28492532
- GATA4 (GATA binding protein 4): IAGP from ClinVar; IAGP from ClinVar PMID:18672102; IAGP from ClinVar PMID:25741868
- SRCAP (Snf2 related CREBBP activator protein): IAGP from ClinVar PMID:25741868
- AMHR2 (anti-Mullerian hormone receptor type 2): IAGP from ClinVar PMID:25741868
- LHCGR (luteinizing hormone/choriogonadotropin receptor): EXP from CTD PMID:19887492
- ZFPM2 (zinc finger protein, FOG family member 2): IAGP from ClinVar PMID:25741868; IAGP from ClinVar PMID:28492532
- FGFR3 (fibroblast growth factor receptor 3): IAGP from ClinVar PMID:37432935
- SRY (sex determining region Y): IAGP from ClinVar; IAGP from ClinVar PMID:25741868
- NR5A1 (nuclear receptor subfamily 5 group A member 1): EXP from CTD; IAGP from ClinVar; IAGP from ClinVar PMID:10369247; 16 more
- ZNRF3 (zinc and ring finger 3): IAGP from ClinVar PMID:25741868

Genes annotated directly: IAGP from ClinVar (7):
- ADAMTS16 (ADAM metallopeptidase with thrombospondin type 1 motif 16)
- CHD7 (chromodomain helicase DNA binding protein 7)
- INSR (insulin receptor)
- NR2F2 (nuclear receptor subfamily 2 group F member 2)
- PKD1 (polycystin 1, transient receptor potential channel interacting)
- POR (cytochrome p450 oxidoreductase)
- SOX8 (SRY-box transcription factor 8)

Further genes annotated to more specific terms (41):
AKR1C4, STAT1, HSD17B4, ZFPM2-AS1, TCF12, GLB1, CBX2, HSD17B3, CDC45, DMRT2, NR0B1, MAP3K1, WDR11, KAT7, AR, SRA1, FGFR1, PROK2, SLC35A2, DMRT1, AMH, HHAT, SCN2A, SPRY4, SRD5A2,
FKBP4, SOX10, PPP2R3C, ELP4, STAR, PROKR2, DHH, SOX9, PNPLA6, DHX37, AKR1C2, ANOS1, ADA2, WT1, FGF8, PAX6
